# cell fate specification variant WBPhenotype:0000216

Organism: Caenorhabditis elegans
Source: WormEnrichr library RNAi Phenotypes WormBase 2018
Set type: genes associated with a phenotype

Genes (14):
- adm-4 (Disintegrin and metalloproteinase domain-containing protein 17 homolog)
- egl-43 (Zinc finger protein egl-43)
- fozi-1 (Formin-homology and zinc finger domains protein 1)
- hlh-2 (Helix-loop-helix protein hlh-2)
- K01B6.4 (Phage protein)
- let-363 (Target of rapamycin homolog)
- lit-1 (Serine/threonine kinase NLK)
- lsy-12 (Histone acetyltransferase lsy-12)
- lsy-2 (Zinc finger protein lsy-2)
- nhr-25 (Nuclear hormone receptor family member nhr-25)
- pop-1 (Protein pop-1)
- rheb-1 (GTP-binding protein Rheb homolog 1)
- sptl-1 (Serine palmitoyltransferase 1)
- wrm-1 (Armadillo repeat-containing protein wrm-1)
